# increased circulating estradiol level

Organism: Mus musculus (genes given as human orthologs)
Source: Harmonizome dataset MPO Gene-Phenotype Associations
Set type: phenotype
Association: gene-phenotype associations from phenotyping studies of knockout mice
Measurement: association by various assays depending on phenotype

greater than the normal blood concentration of this most potent naturally occurring estrogen in mammals (Mammalian Phenotype Ontology, MP_0005182)

Genes (14):
BGLAP, CLOCK, CNR1, ESR1, GNRH1, GNRHR, GPRC6A, INHA, LHCGR, NCOA1, NOS3, NR1H3, SULT1E1, TIMP1

Link: http://www.informatics.jax.org/searches/Phat.cgi?id=MP:0005182
